Phenotype: enhanced behavioral response to cocaine
Species: Rattus norvegicus
Database: Rat Genome Database, Mammalian Phenotype annotations
Description: increased sensitivity to cocaine resulting in a behavioral response, such as induced hyperactivity or stereotypic behavior, or decreased dosage threshold for the appearance of the behavioral response
Identifier: MP:0009754
Synonyms: enhanced behavioural response to cocaine
Parent terms: is a enhanced behavioral response to addictive substance; is a abnormal behavioral response to cocaine

Genes whose perturbation gives this phenotype (2):
- Grm2 (glutamate metabotropic receptor 2): PMID:28700935
- Slc6a4 (solute carrier family 6 member 4): PMID:18581099
